Organism: Homo sapiens
Source: Rat Genome Database disease ontology annotations
Evidence codes: IAGP association of genotype and phenotype

Genes annotated directly (1):
- KIAA0586 (KIAA0586): IAGP from OMIM; IAGP from ClinVar PMID:16199547; IAGP from ClinVar PMID:17576681; 4 more

Disease: short-rib thoracic dysplasia 14 with polydactyly
An asphyxiating thoracic dystrophy that has material basis in homozygous mutation in the KIAA0586 gene on chromosome 14q23.
Identifier: DOID:0110096
Synonyms: SRTD14
Parent terms: is a asphyxiating thoracic dystrophy; is a autosomal recessive disease
